microRNA set: Slc16a9
Species: Mus musculus
Database: miEAA, miRTarBase mature

microRNAs (18):
mmu-miR-1298-5p, mmu-miR-137-3p, mmu-miR-1b-5p, mmu-miR-297b-3p, mmu-miR-34b-5p, mmu-miR-466a-3p, mmu-miR-466b-3p, mmu-miR-466c-3p, mmu-miR-466d-3p, mmu-miR-466e-3p, mmu-miR-466f-3p, mmu-miR-466m-3p, mmu-miR-466o-3p, mmu-miR-466p-3p, mmu-miR-467g, mmu-miR-491-5p, mmu-miR-5129-5p, mmu-miR-664-3p
